Organism: Homo sapiens
Source: DSigDB
Evidence: kinase inhibitor profiling, Roche panel

Targets (2):
- CDK9 (cyclin dependent kinase 9): Ki 0.630957 nM
- CDK8 (cyclin dependent kinase 8): Ki 1.99526 nM

Compound: Kinome_3211
